Organism: Homo sapiens
Source: miEAA, miRTarBase mature

microRNAs (25):
hsa-miR-1285-3p hsa-miR-196a-3p hsa-miR-3187-5p hsa-miR-340-3p hsa-miR-4684-5p hsa-miR-4793-3p hsa-miR-4797-5p hsa-miR-508-5p hsa-miR-5186 hsa-miR-5189-5p hsa-miR-548c-3p hsa-miR-5586-3p hsa-miR-612 hsa-miR-616-3p hsa-miR-6512-3p hsa-miR-661 hsa-miR-6720-5p hsa-miR-6771-3p hsa-miR-6827-3p hsa-miR-6849-3p hsa-miR-6860 hsa-miR-759 hsa-miR-766-3p hsa-miR-7703 hsa-miR-939-3p

microRNA set: PON1
